Organism: Homo sapiens
Source: Harmonizome dataset PFOCR Pathway Figure Associations 2023
Set type: pathway

Genes (27):
A2M, ATF3, BTK, CAD, CAT, CD44, CFTR, CLN3, CYBA, EGR1, ETS2, GDNF, IL6, KLK6, LYZ, MAP2, MME, MYC, MYF5, MYH6, NFYC, NTF3, PEX1, PGR, SHBG,
SLPI, TTR

Gene set: PMC1327675__F3
Interactive map (pathway) of 46 genes/proteins created in PathwayAssist® from the list of transcripts up-regulated in the testes of ABP-transgenic mice (Pathway Figure Optical Character Recognition, )
Study: PMC1327675
Link: https://pfocr.wikipathways.org/figures/PMC1327675__F3.html
